# Echovirus E14 2C

Organism: Homo sapiens
Source: Enrichr library Virus-Host PPI P-HIPSTer 2020
Set type: human proteins that interact, or are predicted to interact, with a virus or viral protein
Resource: http://phipster.org/

Genes (31):
ANK2, ATM, BRCA1, CD55, CLPB, CXADR, FIGNL1, GRB2, ILK, NOTCH4, PAICS, PSMC1, PSMC2, PSMC4, PSMC5, PSMC6, RAD23B, SFN, SRC, STAT1, TAP2, TERF1, TERF2, TK1, VCP,
YWHAB, YWHAE, YWHAG, YWHAH, YWHAQ, YWHAZ
